Organism: Mus musculus
Source: MSigDB 2026.2.Mm, GO molecular function

Members (212):
Agt Fhl1 Kcne1 Grm2 Scn3b Atp1b2 Kcns3 Cnih3 Tnni3 Kcng2 Stim1 Pias3 Abcc9 Cacng7 Cacnb2 Kcne2 Prkaca Prss8 Kcnv2 Ano9 Oxsr1 Pacsin3 Slc15a1 Tspan13 Fxyd5
Hamp2 Kcnb2 Lrrc26 Wwp2 Scn4b Kcns2 Wnk2 Hamp Cacng8 Prkacb Atp1b1 Stx1a Fxyd2 Rangrf Lamp2 Kcnip3 Stac3 Kcnmb2 Wnk4 Cacnb4 Cav1 Fxyd7 Fxyd6 Rack1 Gng2
Prkcb Cacng6 Pde4d Nrxn1 Kcne3 Fkbp1a Snca Cabp4 Ank3 Stk39 Cacng5 Kcne4 Arfgap2 Sclt1 Cabp5 Stx7 Prss30 Cd44 Stom Tmprss3 Ace2 Pde4b Kcnab1 Cacng3 Rrad
Scn1b Gem Gnb1 Atp2b4 Scn2b Ank2 Dpp6 Actb Kcng4 Kcnip2 Nalf1 Nalf2 Pcsk9 Nedd4l Itpr1 Fgf12 Cachd1 Arpp19 Stac2 Fxyd3 Mcub Kcnf1 Stx8 Camk2d Bsnd
Adrb2 Nrxn3 Ptpn3 Akt1 Kcnmb4 Prkcz Sgk1 Nedd4 Vamp8 Fgf13 Cacng2 Nherf1 Kcnv1 Fkbp1b Nos1 Tmc7 Kcnab2 Stim2 Kcnb1 Gnb2 Cacnb1 Micu2 Gstm7 Chrna7 Glrx
Kcng3 Clcn2 Cabp1 Cacng1 Dpp10 Vti1b Ensa Kcnk2 Pdzk1 Kcnmb3 Dlg1 Unc93a Gnb3 Calm1 Grm3 Wnk3 Atp1b3 Kcns1 Agrn Stimate Fxyd4 Cabp2 Lrrc55 Ywhae Kcng1
Fxyd1 Sgk3 Gnao1 Cacng4 Rem2 Wnk1 Kcnip4 Ywhah Atp2a2 Sumo1 Actn2 Hfe Stoml3 Kcne5 Stoml1 Sting1 Kcnmb1 Micu3 Cltrn Akap9 Rem1 Flna Micu1 Rasa3 Slc30a1
Calm2 Cnih2 Calm3 Lynx1 Smdt1 Crisp4 Grm7 Kcnab3 Snf8 Fgf14 Amigo1 Hpcal4 Cacnb3 Kcnip1 Tmem237 Nrxn2 Kcna5 Stac Pln Cftr Lrrc38 Lamp1 Gpd1l Slc31a2 Commd1
Fgf11 Slc5a3 Bcl2 Atp2a3 Sgk2 Prkg1 Snta1 Lrrc52 Phpt1 Gpld1 Tmem168 Cav3

Gene list: GOMF_TRANSPORTER_REGULATOR_ACTIVITY
transporter regulator activity
Exact source: GO:0141108
